malic enzyme activity
Xenopus laevis, Gene Ontology annotations

Catalysis of the oxidative decarboxylation of malate with the concomitant production of pyruvate.

Identifier: GO:0004470
Parent terms: is a malate dehydrogenase activity
Child terms with annotated genes: malate dehydrogenase (decarboxylating) (NAD+) activity (2); malate dehydrogenase (decarboxylating) (NADP+) activity (3)
Aspect: molecular function
Evidence codes: IEA electronic annotation

Genes annotated directly: enables, IEA (4):
me1.L, me2.L, me2.S, me3.L
